Phenotype: embryonic lethality between implantation and somite formation, complete penetrance
Species: Mus musculus
Database: Mouse Genome Informatics, Mammalian Phenotype annotations of single-gene genotypes
Description: death of all organisms of a given genotype in a population between the point of implantation and somite formation (Mus: E4.5 to less than E8)
Identifier: MP:0011096
Synonyms: complete embryonic lethality between implantation and somite formation
Parent terms: is a embryonic lethality between implantation and somite formation; is a embryonic lethality between implantation and placentation, complete penetrance

Genes whose perturbation gives this phenotype (324):
- Ppp1r12a: Ppp1r12a<tm1Mito>/Ppp1r12a<tm1Mito> PMID:16145842
- Ppp2ca: Ppp2ca<tm1Gotz>/Ppp2ca<tm1Gotz> PMID:9770493
- Bld: Bld/Bld PMID:448262
- Ezh2: Ezh2<tm1.1Sho>/Ezh2<tm1.1Sho> PMID:18311137
- Gadd45gip1: Gadd45gip1<tm1Kong>/Gadd45gip1<tm1Kong> PMID:18200042
- Ncapg2: Ncapg2<tm1Jdc>/Ncapg2<tm1Jdc> PMID:14729962
- Lsm2: Lsm2<em1(IMPC)Bay>/Lsm2<em1(IMPC)Bay>
- Urod: Urod<tm1Kush>/Urod<tm1Kush> PMID:11134514
- Wee1: Wee1<tm1.1Cxd>/Wee1<tm1.1Cxd> PMID:16810330
- Ahctf1: Ahctf1<tm1Taga>/Ahctf1<tm1Taga> PMID:15507119
- T: T<7J>/T<7J> PMID:9383288
- Max: Max<tm1Rdp>/Max<tm1Rdp> PMID:10640271
- Pold1: Pold1<tm1Uchi>/Pold1<tm1Uchi> PMID:19145245; Pold1<tyrn>/Pold1<tm1b(EUCOMM)Wtsi> PMID:35876795
- m1ec: m1ec/m1ec PMID:15755804
- Srsf2: Srsf2<tm1.1Xdfu>/Srsf2<tm1.1Xdfu> PMID:14963485
- Ruvbl2: Ruvbl2<em1(IMPC)Bay>/Ruvbl2<em1(IMPC)Bay>
- Mtbp: Mtbp<tm1Glo>/Mtbp<tm1Glo> PMID:17906694
- Ptpmt1: Ptpmt1<tm1Ckq>/Ptpmt1<tm1Ckq> PMID:21986498
- Utp25: Utp25<em1Glo>/Utp25<em1Glo> PMID:29262616; Utp25<em2Glo>/Utp25<em2Glo> PMID:29262616
- Lsm4: Lsm4<Gt(geo)G101Ref>/Lsm4<Gt(geo)G101Ref> PMID:10629062
- Abce1: Abce1<Tg(Tyr)2295G-2b3Ove>/Abce1<Tg(Tyr)2295G-2b3Ove>
- l11Jus48: l11Jus48/l11Jus48 PMID:16466971
- Lamtor1 (late endosomal/lysosomal adaptor, MAPK and MTOR activator 1): Lamtor1<tm1Moka>/Lamtor1<tm1Moka> PMID:19177150
- Dbr1: Dbr1<tm1.1(KOMP)Vlcg>/Dbr1<tm1.1(KOMP)Vlcg>
- Thap11: Thap11<tm1.1Tpz>/Thap11<tm1.1Tpz> PMID:18585351
- Ttk: Ttk<em1(IMPC)J>/Ttk<em1(IMPC)J>
- Hnrnpc: Hnrnpc<Gt(U3His)4A4Rul>/Hnrnpc<Gt(U3His)4A4Rul> PMID:10805751
- Tgs1: Tgs1<tm1.2Jkr>/Tgs1<tm1.2Jkr> PMID:22982455
- Odc1: Odc1<tm1Jlc>/Odc1<tm1Jlc> PMID:11533243
- Lin52: Lin52<em1(IMPC)J>/Lin52<em1(IMPC)J>
- Tti1: Tti1<em1(IMPC)J>/Tti1<em1(IMPC)J>
- Clns1a: Clns1a<tm1Kwn>/Clns1a<tm1Kwn> PMID:10777517
- Mad2l1: Mad2l1<tm1Sorg>/Mad2l1<tm1Sorg> PMID:10892650
- Trmt5: Trmt5<em1(IMPC)Bay>/Trmt5<em1(IMPC)Bay>
- Pax6: Pax6<Sey-Dey>/Pax6<Sey-Dey> PMID:103464
- Gnpnat1: Gnpnat1<tm1Mak>/Gnpnat1<tm1Mak> PMID:11013212
- Tal1: Tal1<Hpt>/Tal1<Hpt> PMID:1836514
- Tinf2: Tinf2<tm1Yjc>/Tinf2<tm1Yjc> PMID:15254230
- Arf1: Arf1<tm1.1Towa>/Arf1<tm1.1Towa> PMID:25305484
- Dgcr8: Dgcr8<tm1.2Blel>/Dgcr8<tm1.2Blel> PMID:17259983; Dgcr8<Gt(XG058)Byg>/Dgcr8<Gt(XG058)Byg> PMID:23719809
- Setd1a: Setd1a<tm1Afst>/Setd1a<tm1Afst> PMID:24550110; Setd1a<tm1.2Afst>/Setd1a<tm1.2Afst> PMID:24550110
- Ssrp1: Ssrp1<tm1Rul>/Ssrp1<tm1Rul> PMID:12861016
- Cenpe: Cenpe<tm1Dwc>/Cenpe<tm1Dwc> PMID:12361599
- Pfdn2: Pfdn2<TgTn(sb-cHS4,Tyr)2321E-3Ove>/Pfdn2<TgTn(sb-cHS4,Tyr)2321E-3Ove>
- Mybl2 (Myb proto-oncogene like 2): Mybl2<tm1Sis>/Mybl2<tm1Sis> PMID:10497154
- Smad4: Smad4<tm1Mak>/Smad4<tm1Mak> PMID:9420335; Smad4<tm1Mmt>/Smad4<tm1Mmt> PMID:9506519; Smad4<tm2Cxd>/Smad4<tm2Cxd> PMID:11857783; 3 more
- Pgm3: Pgm3<Gt(W037B08)Wrst>/Pgm3<Gt(W037B08)Wrst> PMID:17548465
- Lama1: Lama1<GT(PST008)Byg>/Lama1<GT(PST008)Byg> PMID:15102706; Lama1<tm1Ekb>/Lama1<tm1Ekb> PMID:15668394; Lama1<tm1.1Ekb>/Lama1<tm1.1Ekb> PMID:15668394; 2 more
- Parg: Parg<tm1Tmd>/Parg<tm1Tmd> PMID:15591342
- Drap1: Drap1<tm1Mms>/Drap1<tm1Mms> PMID:12471260
- Nrf1: Nrf1<tm1Rcs>/Nrf1<tm1Rcs> PMID:11134350
- Chek1: Chek1<tm1Mkt>/Chek1<tm1Mkt> PMID:10859163
- Mdm2: Mdm2<tm1Bay>/Mdm2<tm1Bay> PMID:7477327; Mdm2<tm1Glo>/Mdm2<tm1Glo> PMID:7477326; Mdm2<tm1Ypz>/Mdm2<tm1Ypz> PMID:17936560
- Thoc5 (THO complex 5): Thoc5<tm1.1Tate>/Thoc5<tm1.1Tate> PMID:20051105
- Nup62 (nucleoporin 62): Nup62<Tg(Tyr)2397E-1a2Ove>/Nup62<Tg(Tyr)2397E-1a2Ove>
- Cdx2 (caudal type homeobox 2): Cdx2<tm1Mmt>/Cdx2<tm1Mmt> PMID:10383162
- Nr5a2: Nr5a2<tm1Bel>/Nr5a2<tm1Bel> PMID:15014077
- Cul3: Cul3<tm1Jro>/Cul3<tm1Jro> PMID:10500095
- Atp6v1f: Atp6v1f<em1(IMPC)J>/Atp6v1f<em1(IMPC)J>
- Dhps: Dhps<Gt(RRM039)Byg>/Dhps<Gt(RRM039)Byg> PMID:21850436
- Kdm1a: Kdm1a<tm1.2Rsd>/Kdm1a<tm1.2Rsd> PMID:17392792; Kdm1a<tm1.2Tche>/Kdm1a<tm1.2Tche> PMID:19098913
- Btf3: Btf3<Gt(ROSA)1Bhr>/Btf3<Gt(ROSA)1Bhr> PMID:7655515
- Macf1: Macf1<tm1Liem>/Macf1<tm1Liem> PMID:16815997
- Gnl3: Gnl3<Gt(W223E05)Wrst>/Gnl3<Gt(W223E05)Wrst> PMID:17000755
- Osbp: Osbp<em1(IMPC)Tcp>/Osbp<em1(IMPC)Tcp>
- Sart3: Sart3<em1(IMPC)Bay>/Sart3<em1(IMPC)Bay>
- Sin3a: Sin3a<tm1.1Rdp>/Sin3a<tm1.1Rdp> PMID:15998811
- Anapc2: Anapc2<tm2Kna>/Anapc2<tm2Kna> PMID:14724179
- Bub1b: Bub1b<tm1.1Hsl>/Bub1b<tm1.1Hsl> PMID:23878276
- Ptpn11: Ptpn11<tm2Bgn>/Ptpn11<tm2Bgn> PMID:16516835
- Orc2: Orc2<em1(IMPC)J>/Orc2<em1(IMPC)J>
- Pelo: Pelo<tm1Imad>/Pelo<tm1Imad> PMID:12556505; Pelo<tm1.1Slac>/Pelo<tm1.1Slac> PMID:33899734
- Vav1: Vav1<tm1Bbd>/Vav1<tm1Bbd> PMID:7828581
- l11Jus2: l11Jus2/l11Jus2 PMID:16466971
- Dld: Dld<tm1Ptl>/Dld<tm1Ptl> PMID:9405644
- Haus4: Haus4<em1(IMPC)J>/Haus4<em1(IMPC)J>
- Atoh8: Atoh8<tm1(EGFP/cre)Gasa>/Atoh8<tm1(EGFP/cre)Gasa> PMID:18560595
- Pfas: Pfas<Tg(Tyr)2307COve>/Pfas<Tg(Tyr)2307COve>
- Pten: Pten<tm1Ppp>/Pten<tm1Ppp> PMID:9697695; Pten<tm1Rps>/Pten<tm1Rps> PMID:9990064
- Rev3l (REV3 like, DNA directed polymerase zeta catalytic subunit): Rev3l<tm1Esp>/Rev3l<tm1Esp> PMID:11050393
- Hba: Hba<th-J>/Hba<th-J> PMID:7589805
- Ptbp1: Ptbp1<tm1Nobu>/Ptbp1<tm1Nobu> PMID:19843185
- H2az1: H2az1<tm1Ily>/H2az1<tm1Ily> PMID:11516949
- Sbds: Sbds<tm1Jrom>/Sbds<tm1Jrom> PMID:16914746
- Phb1: Phb1<Gt(XT0035)Wtsi>/Phb1<Gt(XT0035)Wtsi> PMID:17932104; Phb1<Gt(BGB069)Byg>/Phb1<Gt(BGB069)Byg> PMID:17932104
- Pknox1: Pknox1<tm1Ngc>/Pknox1<tm1Ngc> PMID:16847320; Pknox1<tm1Fbla>/Pknox1<tm1Fbla> PMID:20826531
- Paxip1: Paxip1<L5Jcs36>/Paxip1<L5Jcs36> PMID:16024820
- Mnat1: Mnat1<tm1Tpm>/Mnat1<tm1Tpm> PMID:11387217
- Lamc1: Lamc1<tm1Edg>/Lamc1<tm1Edg> PMID:9885251; Lamc1<Gt(Ex183)Byg>/Lamc1<Gt(Ex183)Byg> PMID:11431694
- Nanog: Nanog<tm1Yam>/Nanog<tm1Yam> PMID:12787504; Nanog<Gt(D042B07)Wrst>/Nanog<Gt(D042B07)Wrst> PMID:20435031; Nanog<Gt(D047A12)Wrst>/Nanog<Gt(D047A12)Wrst> PMID:20435031
- Dhx8: Dhx8<em1(IMPC)Mbp>/Dhx8<em1(IMPC)Mbp>
- Gata6 (GATA binding protein 6): Gata6<tm1Eno>/Gata6<tm1Eno> PMID:16847256; Gata6<tm1Msp>/Gata6<tm1Msp> PMID:9832509; Gata6<tm1Gsv>/Gata6<tm1Gsv> PMID:9895320
- Amd1: Amd1<tm1Kiga>/Amd1<tm1Kiga> PMID:11856372
- Cdc25a: Cdc25a<tm1Kiyo>/Cdc25a<tm1Kiyo> PMID:17638870; Cdc25a<tm1.1Hpw>/Cdc25a<tm1.1Hpw> PMID:19273838
- Rptor: Rptor<tm1Lex>/Rptor<tm1Lex> PMID:17141160
- Nmt1: Nmt1<Gt(XE400)Byg>/Nmt1<Gt(XE400)Byg> PMID:15888483
- Ccw: Ccw/Ccw PMID:8812411
- l17Pas2: l17Pas2/l17Pas2 PMID:3710160
- Mrc1: Mrc1<tm1Jub>/Mrc1<tm1Jub> PMID:11805139
- l4Jus9: l4Jus9/l4Jus9 PMID:16466971
- Rae1: Rae1<tm1Jvd>/Rae1<tm1Jvd> PMID:12551952
- l11Jus34: l11Jus34/l11Jus34 PMID:16466971
- Top3a: Top3a<tm1Jcw>/Top3a<tm1Jcw> PMID:9448276
- Pafah1b1: Pafah1b1<tm1Or>/Pafah1b1<tm1Or> PMID:11344260
- Stat3: Stat3<tm1Aki>/Stat3<tm1Aki> PMID:9108058
- Rybp: Rybp<tm1Nisa>/Rybp<tm1Nisa> PMID:16055728
- Dhx9: Dhx9<tm1Ehl>/Dhx9<tm1Ehl> PMID:9811865
- Kpnb1: Kpnb1<Gt(pU-hachi)1Arak>/Kpnb1<Gt(pU-hachi)1Arak> PMID:16414015
- Gemin2: Gemin2<tm1Msd>/Gemin2<tm1Msd> PMID:12091709
- Ago2: Ago2<Gt(XE344)Byg>/Ago2<Gt(XE344)Byg> PMID:17418524
- Hsp90b1: Hsp90b1<tm1Yarg>/Hsp90b1<tm1Yarg> PMID:17634284
- Taf1b: Taf1b<tm1d(EUCOMM)Hmgu>/Taf1b<tm1d(EUCOMM)Hmgu> PMID:35139074
- Dsp (desmoplakin): Dsp<tm2Efu>/Dsp<tm2Efu> PMID:9864371
- Nup93: Nup93<em1(IMPC)Mbp>/Nup93<em1(IMPC)Mbp>
- Smarcc1: Smarcc1<tm1Rhs>/Smarcc1<tm1Rhs> PMID:11604513
- Espl1: Espl1<tm1.2Kna>/Espl1<tm1.2Kna> PMID:16533945
- Eif5a: Eif5a<Gt(RRE174)Byg>/Eif5a<Gt(RRE174)Byg> PMID:21850436
- Ext1: Ext1<tm1Dews>/Ext1<tm1Dews> PMID:10926768
- Ilk: Ilk<tm1Ref>/Ilk<tm1Ref> PMID:12670870
- Hbs1l (Hbs1-like (S. cerevisiae)): Hbs1l<Gt(XE494)Byg>/Hbs1l<Gt(XE494)Byg> PMID:33899734
- Acly: Acly<TgTn(sb-cHS4,Tyr)2517BOve>/Acly<TgTn(sb-cHS4,Tyr)2517BOve>
- Ppp4c: Ppp4c<tm1.2Htn>/Ppp4c<tm1.2Htn> PMID:18347064
- Ak2: Ak2<Gt(OST495245)Lex>/Ak2<Gt(OST495245)Lex> PMID:33571905
- Hinfp: Hinfp<tm1Gss>/Hinfp<tm1Gss> PMID:19590016
- Mst1r: Mst1r<tm1Sjd>/Mst1r<tm1Sjd> PMID:10225971
- Frs2: Frs2<tm3Scl>/Frs2<tm3Scl> PMID:11447289
- Dicer1: Dicer1<tm1Ghan>/Dicer1<tm1Ghan> PMID:14528307; Dicer1<tm1.1Bdh>/Dicer1<tm1.1Bdh> PMID:16040801
- Setdb1: Setdb1<tm1Enl>/Setdb1<tm1Enl> PMID:14993285
- Pax3: Pax3<Sp-4H>/Pax3<Sp-4H> PMID:8661050
- Mapk1: Mapk1<tm1Melo>/Mapk1<tm1Melo> PMID:14502223
- Flcn: Flcn<Gt(RRX115)Byg>/Flcn<Gt(RRX115)Byg> PMID:21258407
- Ppp1r8: Ppp1r8<tm1Ave>/Ppp1r8<tm1Ave> PMID:15199142
- E4f1: E4f1<tm1Pisc>/E4f1<tm1Pisc> PMID:15226446
- Bptf (bromodomain PHD finger transcription factor): Bptf<Gt(XG023)Byg>/Bptf<tm1.2Cwu> PMID:18974875; Bptf<tm1.2Cwu>/Bptf<tm1.2Cwu> PMID:18974875; Bptf<Gt(XG023)Byg>/Bptf<Gt(XG023)Byg> PMID:18974875
- Sox2: Sox2<tm1Rlb>/Sox2<tm1Rlb> PMID:12514105
- Cyp17a1: Cyp17a1<tm1Mell>/Cyp17a1<tm1Mell> PMID:15169901
- Bmp4: Bmp4<tm1Blh>/Bmp4<tm1Blh> PMID:7657163
- Ube2n: Ube2n<Gt(OST374154)Lex>/Ube2n<Gt(OST374154)Lex> PMID:17404240
- Ric8a: Ric8a<tm1Aks>/Ric8a<tm1Aks> PMID:16221497
- Psmd7: Psmd7<Mov34>/Psmd7<Mov34> PMID:2824282
- Cdc45: Cdc45<tm1Dta>/Cdc45<tm1Dta> PMID:11416137
- Srrt: Srrt<tm1Bfk>/Srrt<tm1Bfk> PMID:18086880
- Pofut2: Pofut2<Gt(RST434)Byg>/Pofut2<Gt(RST434)Byg> PMID:20637190
- l11Jus7: l11Jus7/l11Jus7 PMID:16466971
- Fbn1 (fibrillin 1): Fbn1<Tsk>/Fbn1<Tsk> PMID:176891
- Gemin6: Gemin6<em1(IMPC)Bay>/Gemin6<em1(IMPC)Bay>
- Rad50: Rad50<tm1Jpt>/Rad50<tm1Jpt> PMID:10377422
- Tenm4: Tenm4<l7Rn3-2R>/Tenm4<l7Rn3-2R> PMID:15489520; Tenm4<l7Rn3-1R>/Tenm4<l7Rn3-1R> PMID:15489520
- Trmu: Trmu<tm1.1Tomik>/Trmu<tm1.1Tomik> PMID:27689697
- Rbbp6 (retinoblastoma binding protein 6, ubiquitin ligase): Rbbp6<tm1Xya>/Rbbp6<tm1Xya> PMID:17470788
- Chmp4b: Chmp4b<Gt(RRB034)Byg>/Chmp4b<Gt(RRB034)Byg> PMID:17683935
- Knl1: Knl1<Tg(Tyr)2397HOve>/Knl1<Tg(Tyr)2397HOve>
- Pmpcb: Pmpcb<tm1b(EUCOMM)Hmgu>/Pmpcb<tm1b(EUCOMM)Hmgu> PMID:32376682
- Ncapd3: Ncapd3<em1(IMPC)J>/Ncapd3<em1(IMPC)J>
- Nodal: Nodal<tm1.1Dbc>/Nodal<tm1.1Dbc> PMID:16950123
- Tardbp: Tardbp<Gt(RRB030)Byg>/Tardbp<Gt(RRB030)Byg> PMID:20198480
- Acvr1: Acvr1<tm1Bhr>/Acvr1<tm1Bhr> PMID:10479450
- Cops5 (COP9 signalosome subunit 5): Cops5<tm1Jka>/Cops5<tm1Jka> PMID:15299027; Cops5<tm1Fxc>/Cops5<tm1Fxc> PMID:20802511
- Terf1: Terf1<tm1Tdl>/Terf1<tm1Tdl> PMID:12944479
- Nbn: Nbn<tm1Nus>/Nbn<tm1Nus> PMID:11231126; Nbn<tm1Zqw>/Nbn<tm1Zqw> PMID:14612522
- l4Jus26: l4Jus26/l4Jus26 PMID:19267930
- Ints6: Ints6<Tg(Tyr)2310FOve>/Ints6<Tg(Tyr)2310FOve>
- Pold3: Pold3<em1Linl>/Pold3<em1Linl> PMID:29447390
- Mbd3: Mbd3<tm1Bh>/Mbd3<tm1Bh> PMID:11274056
- Ncdn: Ncdn<tm1Afu>/Ncdn<tm1Afu> PMID:14559245
- Fgfr1 (fibroblast growth factor receptor 1): Fgfr1<tm3Cxd>/Fgfr1<tm3Cxd> PMID:11857785
- Mga: Mga<Gt(E153E01)Wrst>/Mga<Gt(E153E01)Wrst> PMID:25516968
- Eif4e: Eif4e<Tn(pb-Act-RFP)1Xwu>/Eif4e<Tn(pb-Act-RFP)1Xwu> PMID:34013332
- Trim28: Trim28<tm1.2Ipc>/Trim28<tm1.2Ipc> PMID:10851139
- Dad1: Dad1<tm1Kni>/Dad1<tm1Kni> PMID:10336695; Dad1<tm1Brw>/Dad1<tm1Brw> PMID:10748466
- Lims1: Lims1<tm1.2Chen>/Lims1<tm1.2Chen> PMID:15798193
- Gspt1: Gspt1<em1(IMPC)Bay>/Gspt1<em1(IMPC)Bay>
- Pprc1: Pprc1<tm1Gning>/Pprc1<tm1Gning> PMID:22411706
- Cse1l: Cse1l<tm1Ipa>/Cse1l<tm1Ipa> PMID:11564884
- Nle1: Nle1<l11Jus1>/Nle1<l11Jus1> PMID:16466971; Nle1<l11Jus4>/Nle1<l11Jus4> PMID:16466971; Nle1<tm1Cba>/Nle1<tm1Cba> PMID:16611995; 1 more
- Med12: Med12<tm1.2Hsch>/Y PMID:20630950
- Cdc42: Cdc42<Gt(Ex160)Byg>/Cdc42<Gt(Ex160)Byg> PMID:11431694; Cdc42<tm1Fwa>/Cdc42<tm1Fwa> PMID:10898977
- Ctnnb1: Ctnnb1<tm2.1Kem>/Ctnnb1<tm2.1Kem> PMID:22190459; Ctnnb1<tm2Kba>/Ctnnb1<tm2Kba> PMID:22190459; Ctnnb1<tm3Kba>/Ctnnb1<tm3Kba> PMID:22190459
- Cops2: Cops2<tm1Nwe>/Cops2<tm1Nwe> PMID:12972599
- l4Jus7: l4Jus7/l4Jus7 PMID:16466971
- Dnaja3: Dnaja3<tm1.2Jdl>/Dnaja3<tm1.2Jdl> PMID:14993262
- Bub1: Bub1<tm1.1Jvd>/Bub1<tm1.1Jvd> PMID:17938250
- Itgb1: Itgb1<tm1Mlkn>/Itgb1<tm1Mlkn> PMID:16618804; Itgb1<tm1.1Efu>/Itgb1<tm1.1Efu> PMID:16618804; Itgb1<tm1Lscd>/Itgb1<tm1Lscd> PMID:7544312; 1 more
- Dync1h1: Dync1h1<tm1Noh>/Dync1h1<tm1Noh> PMID:9531547
- Cdc7: Cdc7<tm1Hmas>/Cdc7<tm1Hmas> PMID:11980714
- Arid1a: Arid1a<tm1.2Zhwa>/Arid1a<tm1.2Zhwa> PMID:18448678
- l11Jus42: l11Jus42/l11Jus42 PMID:16466971
- Bub3: Bub3<tm1Khac>/Bub3<tm1Khac> PMID:10995385; Bub3<tm1Jvd>/Bub3<tm1Jvd> PMID:12551952
- Arc: Arc<tm1Amt>/Arc<tm1Amt> PMID:10727859
- Lamb1: Lamb1<GT(PST084)Byg>/Lamb1<GT(PST084)Byg> PMID:15102706
- Birc5: Birc5<tm1Vaux>/Birc5<tm1Vaux> PMID:11084331
- Timeless: Timeless<tm1Rep>/Timeless<tm1Rep> PMID:10903565
- Tshz2: Tshz2<Tn(sb-lacZ,GFP)T1.67Jtak>/Tshz2<Tn(sb-lacZ,GFP)T1.67Jtak> PMID:14645530
- Fgfr2: Fgfr2<tm1Lni>/Fgfr2<tm1Lni> PMID:9560232; Fgfr2<tm1.1Wrst>/Fgfr2<tm1.1Wrst> PMID:17150206
- l11Jus3: l11Jus3/l11Jus3 PMID:16466971
- Dhx29: Dhx29<TgTn(sb-cHS4,Tyr)2354AOve>/Dhx29<TgTn(sb-cHS4,Tyr)2354AOve>
- Rapgef1: Rapgef1<tm1Mats>/Rapgef1<tm1Mats> PMID:11432821
- Mepce: Mepce<tm1.1(KOMP)Vlcg>/Mepce<tm1.1(KOMP)Vlcg>
- l11Jus49: l11Jus49/l11Jus49 PMID:16466971
- Sdhd: Sdhd<tm1Jlob>/Sdhd<tm1Jlob> PMID:15572694
- Sall4 (spalt like transcription factor 4): Sall4<Gt(XE027)Byg>/Sall4<Gt(XE027)Byg> PMID:16380715; Sall4<tm1Tre>/Sall4<tm1Tre> PMID:17060609; Sall4<tm1Tre>/Sall4<tm2.1Tre> PMID:17060609; 7 more
- Nrbp1: Nrbp1<tm1.2Dja>/Nrbp1<tm1.2Dja> PMID:22510880
- Ltbp2: Ltbp2<tm1Ship>/Ltbp2<tm1Ship> PMID:10848613
- Bmpr2: Bmpr2<tm1.2Enl>/Bmpr2<tm1.2Enl> PMID:15736264
- Trim33: Trim33<tm1.2Los>/Trim33<tm1.2Los> PMID:20573697
- Dmbt1: Dmbt1<tm1Qaa>/Dmbt1<tm1Qaa> PMID:15452149
- Hand1: Hand1<tm1Cse>/Hand1<tm1Cse> PMID:15073150
- Gclc: Gclc<tm1Mwl>/Gclc<tm1Mwl> PMID:10805773
- Smarcb1: Smarcb1<tm1Sho>/Smarcb1<tm1Sho> PMID:11095756; Smarcb1<tm1Mya>/Smarcb1<tm1Mya> PMID:11263494
- Gpx4: Gpx4<tm1Prol>/Gpx4<tm1Prol> PMID:12566075; Gpx4<tm2.1Marc>/Gpx4<tm2.1Marc> PMID:18762024
- l11Jus11: l11Jus11/l11Jus11 PMID:16466971
- Ccna2: Ccna2<tm1.2Pisc>/Ccna2<tm1.2Pisc> PMID:19592082; Ccna2<tm1Sot>/Ccna2<tm1Sot> PMID:8988174
- Kat8: Kat8<tm2Thl>/Kat8<tm2Thl> PMID:17967868; Kat8<tm1.1Avo>/Kat8<tm1.1Avo> PMID:18541669
- Bmpr1a: Bmpr1a<tm1Bhr>/Bmpr1a<tm1Bhr> PMID:8543149
- Fignl1: Fignl1<tm1.1Osb>/Fignl1<tm1.1Osb> PMID:37891173
- Tbcd: Tbcd<em1(IMPC)Bay>/Tbcd<em1(IMPC)Bay>
- Serpinb5: Serpinb5<tm1Zha>/Serpinb5<tm1Zha> PMID:14985257
- Cxxc1: Cxxc1<tm1Skk>/Cxxc1<tm1Skk> PMID:11604496
- l4Jus11: l4Jus11/l4Jus11 PMID:16466971
- Zfp281: Zfp281<tm1.1Jlwa>/Zfp281<tm1.1Jlwa> PMID:21915945
- Mbip: Mbip<em1(IMPC)J>/Mbip<em1(IMPC)J>
- Cdh1 (cadherin 1): Cdh1<tm4(Cdh2)Kem>/Cdh1<tm4(Cdh2)Kem> PMID:17138661; Cdh1<tm5(Cdh2)Kem>/Cdh1<tm5(Cdh2)Kem> PMID:17138661; Cdh1<tm2Kem>/Cdh1<tm5(Cdh2)Kem> PMID:17138661
- Hnf1b: Hnf1b<tm1Mya>/Hnf1b<tm1Mya> PMID:10518495; Hnf1b<tm1Sce>/Hnf1b<tm1Sce> PMID:10518496; Hnf1b<tm2Mya>/Hnf1b<tm2Mya> PMID:10518495
- Atr: Atr<tm1Bal>/Atr<tm1Bal> PMID:10691732; Atr<tm1Akl>/Atr<tm1Akl> PMID:10801416
- Gins1: Gins1<tm1Ntak>/Gins1<tm1Ntak> PMID:16287864
- Fermt2: Fermt2<tm1Ref>/Fermt2<tm1Ref> PMID:18483218; Fermt2<Gt(AM0293)Wtsi>/Fermt2<Gt(AM0293)Wtsi> PMID:18174465
- Suds3: Suds3<tm1.1Rdp>/Suds3<tm1.1Rdp> PMID:14522945
- Csnk2b: Csnk2b<tm1.2Bb>/Csnk2b<tm1.2Bb> PMID:12529396
- Pitpnb: Pitpnb<tm1Vab>/Pitpnb<tm1Vab> PMID:11907258
- Smn1: Smn1<tm1Hung>/Smn1<tm1Hung> PMID:10615130
- Myh9: Myh9<Gt(Betageo-btk)1Dash>/Myh9<Gt(Betageo-btk)1Dash> PMID:15555549; Myh9<tm1Maco>/Myh9<tm1Maco> PMID:15292239
- Dpagt1: Dpagt1<tm1Jxm>/Dpagt1<tm1Jxm> PMID:10536042
- l4Jus15: l4Jus15/l4Jus15 PMID:16466971
- Prmt1: Prmt1<Gt(U3BetaGeo)7.4.2Rul>/Prmt1<Gt(U3BetaGeo)7.4.2Rul> PMID:10848611; Prmt1<tm1.1Rchd>/Prmt1<tm1.1Rchd> PMID:19289494
- Grb2: Grb2<tm1Paw>/Grb2<tm1Paw> PMID:9865697
- Apex1: Apex1<tm1Ecf>/Apex1<tm1Ecf> PMID:11454706; Apex1<tm1Cur>/Apex1<tm1Cur> PMID:8799128
- Zfp24: Zfp24<tm1Jifu>/Zfp24<tm1Jifu> PMID:17064688
- Fars2 (phenylalanine-tRNA synthetase 2, mitochondrial): Fars2<em1Chenk>/Fars2<em1Chenk> PMID:35794642; Fars2<em2Chenk>/Fars2<em2Chenk> PMID:35794642
- Cul1: Cul1<tm1Rsjo>/Cul1<tm1Rsjo> PMID:10508527; Cul1<tmTye>/Cul1<tmTye> PMID:10531039
- Eno1: Eno1<Gt(ROSABetageo)1Ev>/Eno1<Gt(ROSABetageo)1Ev> PMID:9626503
- Tsg101: Tsg101<tm1.1Kuw>/Tsg101<tm1.1Kuw> PMID:12482969; Tsg101<tm1Mak>/Tsg101<tm1Mak> PMID:11172041
- Txn1: Txn1<tm1Mmt>/Txn1<tm1Mmt> PMID:8812119
- l11Jus35: l11Jus35/l11Jus35 PMID:16466971
- Pot1a: Pot1a<Gt(RRA096)Byg>/Pot1a<Gt(RRA096)Byg> PMID:16839877
- Rfk: Rfk<tm1.2Jcbr>/Rfk<tm1.2Jcbr> PMID:19641494
- Srsf1: Srsf1<tm1.1Xdfu>/Srsf1<tm1.1Xdfu> PMID:15652482
- Tlx2: Tlx2<tm1Ut>/Tlx2<tm1Ut> PMID:9550720
- Tubgcp4 (tubulin, gamma complex component 4): Tubgcp4<em1(IMPC)J>/Tubgcp4<em1(IMPC)J>; Tubgcp4<tm1Rzh>/Tubgcp4<tm1Rzh> PMID:31209365
- Ipo9: Ipo9<TgTn(sb-cHS4,Tyr)2327COve>/Ipo9<TgTn(sb-cHS4,Tyr)2327COve>
- Ell: Ell<tm1Hhi>/Ell<tm1Hhi> PMID:11118326
- Gins4: Gins4<tm1Ntak>/Gins4<tm1Ntak> PMID:24244394
- Caml: Caml<tm1Rjb>/Caml<tm1Rjb> PMID:12919676
- Pfkfb3: Pfkfb3<tm1Jche>/Pfkfb3<tm1Jche> PMID:15845370
- Acaca: Acaca<tm1Sjw>/Acaca<tm1Sjw> PMID:16103361
- Chka: Chka<Gt(XH252)Byg>/Chka<Gt(XH252)Byg> PMID:18029352
- Cops6: Cops6<Tg(Tyr)2261FOve>/Cops6<Tg(Tyr)2261FOve>
- Adamts9: Adamts9<tm1Dgen>/Adamts9<tm1Dgen> PMID:18454205; Adamts9<tm1.2Apte>/Adamts9<tm1.2Apte> PMID:24753090
- Rbx1: Rbx1<Gt(XB674)Byg>/Rbx1<Gt(XB674)Byg> PMID:19325126
- Rint1: Rint1<tm1Whl>/Rint1<tm1Whl> PMID:17470549
- Thoc7: Thoc7<em1(IMPC)J>/Thoc7<em1(IMPC)J>
- Pou5f1: Pou5f1<tm1Cgre>/Pou5f1<tm1Cgre> PMID:9814708
- Fxn: Fxn<tm1Mkn>/Fxn<tm1Mkn> PMID:10767347
- Ndel1: Ndel1<tm1.1Shr>/Ndel1<tm1.1Shr> PMID:16107726; Ndel1<tm1Shr>/Ndel1<tm1Shr> PMID:16107726
- Fh1: Fh1<tm1.1Pjp>/Fh1<tm1.1Pjp> PMID:17418408
- Nus1: Nus1<tm1.2Qrm>/Nus1<tm1.2Qrm> PMID:26746789
- Smad2: Smad2<tm1Cxd>/Smad2<tm1Cxd> PMID:9689088; Smad2<tm1Rak>/Smad2<tm1Rak> PMID:10535967
- Smarca5: Smarca5<tm1Ais>/Smarca5<tm1Ais> PMID:14617767; Smarca5<tm1.1Ais>/Smarca5<tm1.1Ais> PMID:14617767
- Rad51c (RAD51 paralog C): Rad51c<tm1.1Sks>/Rad51c<tm1.1Sks> PMID:17312021
- Elf5: Elf5<tm1Mapr>/Elf5<tm1Mapr> PMID:15650748
- Ddx46: Ddx46<em1(IMPC)Tcp>/Ddx46<em1(IMPC)Tcp>
- Rad51b: Rad51b<tm1Kmic>/Rad51b<tm1Kmic> PMID:10567591
- Ext2: Ext2<tm1Werb>/Ext2<tm1Werb> PMID:16236767
- Aasdhppt: Aasdhppt<tm1.1(KOMP)Vlcg>/Aasdhppt<tm1.1(KOMP)Vlcg>
- Tpi1: Tpi1<a-M1Neu>/Tpi1<a-M1Neu> PMID:2693209; Tpi1<a-M2Neu>/Tpi1<a-M2Neu> PMID:2693209; Tpi1<a-M3Neu>/Tpi1<a-M3Neu> PMID:2693209; 1 more
- Cog1: Cog1<em1(IMPC)Bay>/Cog1<em1(IMPC)Bay>
- Kif11 (kinesin family member 11): Kif11<Gt(XE579)Byg>/Kif11<Gt(XE579)Byg> PMID:17449012
- Idh3a: Idh3a<em1Jkn>/Idh3a<em1Jkn> PMID:30478029
- Tjp2 (tight junction protein 2): Tjp2<tm1Whun>/Tjp2<tm1Whun> PMID:18172007
- Gmnn: Gmnn<tm1.2Kio>/Gmnn<tm1.2Kio> PMID:20107189
- Exosc7: Exosc7<em1(IMPC)Bay>/Exosc7<em1(IMPC)Bay>
- Rad51: Rad51<tm1Hst>/Rad51<tm1Hst> PMID:8943369
- Ssb: Ssb<tm1Rjma>/Ssb<tm1Rjma> PMID:16449655
- Fgf4: Fgf4<tm1.1Mrt>/Fgf4<tm1.1Mrt> PMID:10802662; Fgf4<tm1Gol>/Fgf4<tm1Gol> PMID:7809630
- Mcm4 (minichromosome maintenance complex component 4): Mcm4<Gt(RRE056)Byg>/Mcm4<Gt(RRE056)Byg> PMID:17143284
- Psmg1: Psmg1<tm1.2Smta>/Psmg1<tm1.2Smta> PMID:20498273
- l11Jus38: l11Jus38/l11Jus38 PMID:16466971
- Cdin1: Cdin1<em1(IMPC)J>/Cdin1<em1(IMPC)J>
- Pphln1 (periphilin 1): Pphln1<Gt(A043F08)Wrst>/Pphln1<Gt(A043F08)Wrst> PMID:19621438
- Upf1: Upf1<tm1Hcd>/Upf1<tm1Hcd> PMID:11152657
- Ube2i: Ube2i<tm1.1Adej>/Ube2i<tm1.1Adej> PMID:16326389
- Wdr73: Wdr73<em1(IMPC)J>/Wdr73<em1(IMPC)J>
- Cdan1: Cdan1<Gt(XG571)Byg>/Cdan1<Gt(XG571)Byg> PMID:21364188
- Tpt1: Tpt1<tm1Kefu>/Tpt1<tm1Kefu> PMID:19364479
- Bard1: Bard1<tm1Thl>/Bard1<tm1Thl> PMID:12832489
- Dhx36: Dhx36<tm1.1Pmt>/Dhx36<tm1.1Pmt> PMID:22422825
- m183-15Tpo: m183-15Tpo/m183-15Tpo PMID:19391113
- Mdm4: Mdm4<tm1Glo>/Mdm4<tm1Glo> PMID:11528400
- Cm: Cm/Cm PMID:7283170
- Trpm7 (transient receptor potential cation channel, subfamily M, member 7): Trpm7<Gt(XC765)Byg>/Trpm7<Gt(XC765)Byg> PMID:18974357
- Plk4: Plk4<tm1Jwd>/Plk4<tm1Jwd> PMID:11301255
- Stxbp3: Stxbp3<tm1Jpes>/Stxbp3<tm1Jpes> PMID:15734838
- Dnajc13: Dnajc13<em1(IMPC)J>/Dnajc13<em1(IMPC)J>
- Stx4a: Stx4a<tm1Jpes>/Stx4a<tm1Jpes> PMID:11375421
- Becn1: Becn1<tm1Htz>/Becn1<tm1Htz> PMID:14657337
- Cenpa (centromere protein A): Cenpa<tm1Khac>/Cenpa<tm1Khac> PMID:10655499
- Vps39 (VPS39 HOPS complex subunit): Vps39<tm1Gsk>/Vps39<tm1Gsk> PMID:20961651
- Gucy1b1: Gucy1b1<tm1.1Frb>/Gucy1b1<tm1.1Frb> PMID:17452643
- Taf10: Taf10<tm1.1Lzt>/Taf10<tm1.1Lzt> PMID:12773572
- Met (met proto-oncogene, receptor tyrosine kinase): Met<tm1Gvw>/Met<tm1Gvw> PMID:15557554; Met<tm2Gvw>/Met<tm2Gvw> PMID:15557554
- Mtor: Mtor<tm1Yam>/Mtor<tm1Yam> PMID:15254238
- Gjb3: Gjb3<tm2.1Kwi>/Gjb3<tm2.1Kwi> PMID:17446259
- Cdk12: Cdk12<tm1.2Mjfn>/Cdk12<tm1.2Mjfn> PMID:26658019
- Pcsk5: Pcsk5<tm1.1Prat>/Pcsk5<tm1.1Prat> PMID:16354705
- Eomes: Eomes<tm1Apr>/Eomes<tm1Apr> PMID:10716450; Eomes<tm1.1Rob>/Eomes<tm1.1Rob> PMID:18171685
- Brca1: Brca1<tm1Mak>/Brca1<tm1Mak> PMID:8674108; Brca1<tm1Whl>/Brca1<tm1Whl> PMID:8698242
- Supt4a: Supt4a<tm1Yty>/Supt4a<tm1Yty> PMID:25760041
- l4Jus24: l4Jus24/l4Jus24 PMID:19267930
- Uba3: Uba3<tm1Tchi>/Uba3<tm1Tchi> PMID:11696557
- n-TUtca2: n-TUtca2<tm1Mmt>/n-TUtca2<tm1Mmt> PMID:9159106
- Cdc20: Cdc20<Gt(XE368)Byg>/Cdc20<Gt(XE368)Byg> PMID:17325031
- Bysl: Bysl<tm1Mfu>/Bysl<tm1Mfu> PMID:17055491
- Psmd4: Psmd4<tm1Smta>/Psmd4<tm1Smta> PMID:17646385
- Rac1: Rac1<tm2Tyb>/Rac1<tm2Tyb> PMID:20689803
- Rpl38: Rpl38<Rbt>/Rpl38<Rbt> PMID:8995757
